Organism: Homo sapiens
Source: TFLink, small- and large-scale evidence

Targets (32):
- ACP3 (acid phosphatase 3)
- AGGF1 (angiogenic factor with G-patch and FHA domains 1)
- ANKRD6 (ankyrin repeat domain 6)
- ANXA2 (annexin A2)
- BAIAP2 (BAR/IMD domain containing adaptor protein 2)
- CARS1 (cysteinyl-tRNA synthetase 1)
- CD22 (CD22 molecule)
- CDK17 (cyclin dependent kinase 17)
- CNEP1R1 (CTD nuclear envelope phosphatase 1 regulatory subunit 1)
- FAM170A (family with sequence similarity 170 member A)
- GALNT7 (polypeptide N-acetylgalactosaminyltransferase 7)
- ICE1 (interactor of little elongation complex ELL subunit 1)
- KATNIP (katanin interacting protein)
- LINC02961 (long independently transcribed non-coding RNA 2961)
- LIPF (lipase F, gastric type)
- MC5R (melanocortin 5 receptor)
- MT-CYB (mitochondrially encoded cytochrome b)
- NBPF1 (NBPF member 1)
- NCOA7 (nuclear receptor coactivator 7)
- PPP1R12A (protein phosphatase 1 regulatory subunit 12A)
- RCAN1 (regulator of calcineurin 1)
- RFPL2 (ret finger protein like 2)
- SCTR (secretin receptor)
- SLC8A2 (solute carrier family 8 member A2)
- THUMPD3 (THUMP domain 3 tRNA guanosine methyltransferase)
- TMEM131L (transmembrane 131 like)
- TMEM132A (transmembrane protein 132A)
- UTS2 (urotensin 2)
- ZFP64 (ZFP64 zinc finger protein)
- ZNF225 (zinc finger protein 225)
- ZNF546 (zinc finger protein 546)
- ZNF608 (zinc finger protein 608)

Transcription factor: ZNF418 (zinc finger protein 418)
